Set: 12594241-Table2
Species: Homo sapiens
Database: Harmonizome dataset GeneSigDB Published Gene Signatures
Study: PMID:12594241
Link: http://genesigdb.org/genesigdb/signaturedetail.jsp?signatureId=12594241-Table2
Set type: PubMedID
Association: gene-PubMedID associations by PubMedID of publication reporting gene signature
Measurement: association by data aggregation

Genes (98):
- IGFBP3 (insulin like growth factor binding protein 3)
- IRF8 (interferon regulatory factor 8)
- TAP1 (transporter 1, ATP binding cassette subfamily B member)
- ITPR3 (inositol 1,4,5-trisphosphate receptor type 3)
- ITPKB (inositol-trisphosphate 3-kinase B)
- LMNB1 (lamin B1)
- ACTB (actin beta)
- H19 (H19 imprinted maternally expressed transcript)
- CCN2 (cellular communication network factor 2)
- SEMA4D (semaphorin 4D)
- SELPLG (selectin P ligand)
- PSME2 (proteasome activator subunit 2)
- ADRA2B (adrenoceptor alpha 2B)
- MEF2B (myocyte enhancer factor 2B)
- PABPC1 (poly(A) binding protein cytoplasmic 1)
- ICAM3 (intercellular adhesion molecule 3)
- HMGN1 (high mobility group nucleosome binding domain 1)
- FXYD2 (FXYD domain containing ion transport regulator 2)
- SLC3A2 (solute carrier family 3 member 2)
- C7 (complement C7)
- PDIA6 (protein disulfide isomerase family A member 6)
- GZMK (granzyme K)
- FYB1 (FYN binding protein 1)
- TIMP2 (TIMP metallopeptidase inhibitor 2)
- TUBB (tubulin beta class I)
- BATF (basic leucine zipper ATF-like transcription factor)
- TAGLN2 (transgelin 2)
- IL23A (interleukin 23 subunit alpha)
- TCF7 (transcription factor 7)
- SLC25A5 (solute carrier family 25 member 5)
- NOTCH3 (notch receptor 3)
- TCL1A (TCL1 family AKT coactivator A)
- LGALS2 (galectin 2)
- PAX6 (paired box 6)
- ZFP36L2 (ZFP36 like 2 zinc finger CCCH-type)
- IRF4 (interferon regulatory factor 4)
- NNMT (nicotinamide N-methyltransferase)
- ALOX5AP (arachidonate 5-lipoxygenase activating protein)
- HIC1 (HIC ZBTB transcriptional repressor 1)
- PDE4B (phosphodiesterase 4B)
- TNIP1 (TNFAIP3 interacting protein 1)
- SRM (spermidine synthase)
- UBE2V1 (ubiquitin conjugating enzyme E2 V1)
- CXCR5 (C-X-C motif chemokine receptor 5)
- IGHE (immunoglobulin heavy constant epsilon)
- DGKA (diacylglycerol kinase alpha)
- HMOX1 (heme oxygenase 1)
- CDC20 (cell division cycle 20)
- UBE2C (ubiquitin conjugating enzyme E2 C)
- ATP5MC1 (ATP synthase membrane subunit c locus 1)
- SMARCA2 (SWI/SNF related BAF chromatin remodeling complex subunit ATPase 2)
- MGP (matrix Gla protein)
- STAT1 (signal transducer and activator of transcription 1)
- ALOX5 (arachidonate 5-lipoxygenase)
- PSMB8 (proteasome 20S subunit beta 8)
- CDA (cytidine deaminase)
- LEPR (leptin receptor)
- HMGN3 (high mobility group nucleosomal binding domain 3)
- CD22 (CD22 molecule)
- ALDH18A1 (aldehyde dehydrogenase 18 family member A1)
- C4A (complement C4A (Chido/Rodgers blood group))
- SCN4A (sodium voltage-gated channel alpha subunit 4)
- GSN (gelsolin)
- IGHM (immunoglobulin heavy constant mu)
- CCT8 (chaperonin containing TCP1 subunit 8)
- CD7 (CD7 molecule)
- CD27 (CD27 molecule)
- GCK (glucokinase)
- SF3A3 (splicing factor 3a subunit 3)
- IFNGR1 (interferon gamma receptor 1)
- GPR3 (G protein-coupled receptor 3)
- SREBF1 (sterol regulatory element binding transcription factor 1)
- MAL (mal, T cell differentiation protein (MAL blood group))
- MAN2B1 (mannosidase alpha class 2B member 1)
- TXNIP (thioredoxin interacting protein)
- LSP1 (lymphocyte specific protein 1)
- ALDH2 (aldehyde dehydrogenase 2 family member)
- GAPDH (glyceraldehyde-3-phosphate dehydrogenase)
- LIMK2 (LIM domain kinase 2)
- PDCD1 (programmed cell death 1)
- CD6 (CD6 molecule)
- IER2 (immediate early response 2)
- COL14A1 (collagen type XIV alpha 1 chain)
- CCL19 (C-C motif chemokine ligand 19)
- RGS3 (regulator of G protein signaling 3)
- MMP9 (matrix metallopeptidase 9)
- NUCB1 (nucleobindin 1)
- ENPP2 (ectonucleotide pyrophosphatase/phosphodiesterase 2)
- CDH15 (cadherin 15)
- CTBP1 (C-terminal binding protein 1)
- IGFBP5 (insulin like growth factor binding protein 5)
- SGK1 (serum/glucocorticoid regulated kinase 1)
- PTPRCAP (protein tyrosine phosphatase receptor type C associated protein)
- CHI3L1 (chitinase 3 like 1)
- BTN3A1 (butyrophilin subfamily 3 member A1)
- CLU (clusterin)
- HTR3A (5-hydroxytryptamine receptor 3A)
- LTB (lymphotoxin beta)
